# GO0005507 copper ion binding

Organism: Mus musculus
Source: miEAA, miRWalk GO mature

microRNAs (11):
mmu-miR-9-5p, mmu-miR-15a-5p, mmu-miR-301b-3p, mmu-miR-425-5p, mmu-miR-758-3p, mmu-miR-149-5p, mmu-miR-124-3p, mmu-miR-30e-5p, mmu-miR-324-3p, mmu-miR-340-5p, mmu-miR-223-3p
